ZBTB38 (zinc finger and BTB domain containing 38)
Homo sapiens, ChEA3 tissue library, all tissues

Content: genes co-expressed with the factor in samples of this tissue

Co-expressed genes (300):
TXNDC5 TACC1 FNDC3B PALM2AKAP2 NR3C1 IRF4 TRIO IGLL5 MYO1E CREB3L2 DST SPTBN1 IL6ST TRAM2 ATL3 GNG12 ITGB1 TXNDC11 ZMAT3 CAST ITGB7 MYOF HIVEP1 PLOD2 EVC
OSMR SEL1L FRMD6 ITGAV CAPN2 CRIM1 GPR15 DDR2 IGLV2-14 ANKRD33B ARFGEF2 DLG1 CD59 TNFRSF17 IKZF2 SEMA7A SEC24D TNFRSF13B ARHGEF12 MYH9 HEG1 NT5E CCDC50 TGOLN2 RAP1BP1
USP31 MBNL2 CDH11 VMP1 MICAL2 TRAM1 RIC1 ST6GAL1 SSR3 GALNT10 ZFP91 TEAD1 LMO7 RAB11FIP5 SLC38A2 PRKD3 ADAM9 TPM4 CALU UHMK1 SGMS2 MACF1 THBS1 ZNF740 FBN1
OPTN FAM114A1 KCNMA1 ITPRIPL2 DUSP5 NEK7 ATP10D LAMC1 ASPH ANXA6 MBD2 VOPP1 LMAN1 GCSAM PARVA HDLBP SYNJ2 FN1 SEC61A1 BMPR2 RAPH1 PPFIBP1 CLIP4 ABL2 GAS6
CAV1 EIF2AK3 ERBIN STARD13 MYLK PCDHGA7 PPP1R16B ARHGAP29 CLIP1 BPNT2 TGFA EFR3A EPG5 AHNAK SETD7 EXT1 FKBP9 LRCH1 LNPEP MDFIC LIMA1 RP11-385D13.1 MAP4K3 SPOCK1 SH3PXD2A
AFAP1 ITGA2 AC090094.1 CDC50A FAM120A ATP8B1 CLTC CHPF2 AFF4 CLIC4 PLEC NRP1 LPP HIVEP2 ATP13A3 EPS8 EHD2 PTPN14 GPRC5D FAS TMOD3 COL6A3 RRBP1 TBC1D27P MET
NFAT5 SLK VPS13C FLNA TNS3 INHBA FZD6 ZBED6 TFPI ELL2 ANXA2 SNX29 OSBPL3 NPC1 NNMT TLN1 UBE3C LAMA4 MYO1C DPY19L1 ELK4 PURA IKZF3 EDEM3 ATP11B
ALDH1L2 GOLGA3 RTN4 PLD1 HERPUD1 ATG2B CD109 HIPK2 ATP2B4 LTBP2 MAP4 RASSF8 RAI14 AHNAK2 TIPARP EPAS1 SLC8A3 SEC31A ATXN1 COL12A1 BLTP1 CLMP VEGFC SEPTIN11 TWF1
SSH1 CAVIN1 SERINC3 ERCC6 CAMSAP2 PTPRK ZHX3 MAP3K5 ARSJ SQSTM1 TRIP12 CRYBG3 EEA1 MAF JCAD ZDHHC5 PIK3R6 IQGAP1 MYCBP2 SLC35F5 PDCD1LG2 ATP2C1 TIMP2 TGFBR2 SLFN5
ZDBF2 SACS PRSS12 ALCAM CPD BCAR3 ITGA3 IGFBP7 ENDOD1 KIAA1217 ITPR3 SMG1 UACA NEK6 AHR UGGT1 MPRIP BIRC6 MBNL1 KDELR3 SNTB2 ROCK2 TMEM131 DCBLD2 SEPTIN10
KIRREL1 ATP8B2 ARID5B KIF13A CTHRC1 LAMB1 LY75 CAV2 LPAR1 AKAP11 B3GNT9 GBE1 LGALS1 PDGFRB ACTN4 NIBAN2 ANO6 CLPTM1L ACTN1 ERC1 FLNB CMPK1 C3orf52 PTPRM SLC9C1
RICTOR MYO1D RNF19A ARHGAP10 DNAJC13 PCGF5 PDE8A ECPAS REV3L B4GALT1 RAB21 MMP2 UGCG SNX25 KLF9 MYO1B AICDA GLS UBE2J1 UBR4 USP53 GPR55 TM4SF1 BHLHE22 ADAMTS12
